Gene list: Vaccinia virus Ankara apoptosis inhibitor
Species: Homo sapiens
Database: Enrichr library Virus-Host PPI P-HIPSTer 2020
Set type: human proteins that interact, or are predicted to interact, with a virus or viral protein
Resource: http://phipster.org/

Genes (44):
- SIRT1 (sirtuin 1)
- SFN (stratifin)
- BCL2L11 (BCL2 like 11)
- YWHAE (tyrosine 3-monooxygenase/tryptophan 5-monooxygenase activation protein epsilon)
- SRC (SRC proto-oncogene, non-receptor tyrosine kinase)
- BRCA1 (BRCA1 DNA repair associated)
- YWHAZ (tyrosine 3-monooxygenase/tryptophan 5-monooxygenase activation protein zeta)
- BAG3 (BAG cochaperone 3)
- BAK1 (BCL2 antagonist/killer 1)
- YWHAQ (tyrosine 3-monooxygenase/tryptophan 5-monooxygenase activation protein theta)
- YWHAG (tyrosine 3-monooxygenase/tryptophan 5-monooxygenase activation protein gamma)
- TPM4 (tropomyosin 4)
- YWHAB (tyrosine 3-monooxygenase/tryptophan 5-monooxygenase activation protein beta)
- HSPA5 (heat shock protein family A (Hsp70) member 5)
- STAT3 (signal transducer and activator of transcription 3)
- EP300 (EP300 lysine acetyltransferase)
- HGS (hepatocyte growth factor-regulated tyrosine kinase substrate)
- GRB2 (growth factor receptor bound protein 2)
- CTNNB1 (catenin beta 1)
- STAT1 (signal transducer and activator of transcription 1)
- ALB (albumin)
- MSN (moesin)
- YWHAH (tyrosine 3-monooxygenase/tryptophan 5-monooxygenase activation protein eta)
- RB1 (RB transcriptional corepressor 1)
- VARS1 (valyl-tRNA synthetase 1)
- BBC3 (BCL2 binding component 3)
- UBD (ubiquitin like modifier D)
- BAD (BCL2 associated agonist of cell death)
- UBC (ubiquitin C)
- APP (amyloid beta precursor protein)
- PTK2B (protein tyrosine kinase 2 beta)
- H2BC21 (H2B clustered histone 21)
- RBL1 (RB transcriptional corepressor like 1)
- COPB1 (coat protein complex I subunit beta 1)
- H4C1 (H4 clustered histone 1)
- SQSTM1 (sequestosome 1)
- SMAD3 (SMAD family member 3)
- XPO5 (exportin 5)
- HSPA4 (heat shock protein family A (Hsp70) member 4)
- EZR (ezrin)
- DYNC1H1 (dynein cytoplasmic 1 heavy chain 1)
- HSPA8 (heat shock protein family A (Hsp70) member 8)
- BCL2L1 (BCL2 like 1)
- RBL2 (RB transcriptional corepressor like 2)
